# embryonic skeletal system morphogenesis (GO:0048704)

Organism: Danio rerio
Source: FishEnrichr library GO Biological Process 2018
Set type: genes annotated to a Gene Ontology biological process

Genes (51):
- adarb1a (adenosine deaminase RNA specific B1a)
- alx1 (ALX homeobox 1)
- bmp3 (bone morphogenetic protein 3)
- cacna1c (calcium voltage-gated channel subunit alpha1 C)
- chd7 (chromodomain helicase DNA binding protein 7)
- cyp26b1 (cytochrome P450 family 26 subfamily B member 1)
- disc1 (DISC1 scaffold protein)
- disp1 (dispatched RND transporter family member 1)
- fam20b (FAM20B glycosaminoglycan xylosylkinase)
- gnptab (N-acetylglucosamine-1-phosphate transferase subunits alpha and beta)
- gria2a (glutamate ionotropic receptor AMPA type subunit 2a)
- hacl2 (2-hydroxyacyl-CoA lyase 2)
- hdac4 (histone deacetylase 4)
- hoxa3a (homeobox A3a)
- hoxa4a (homeobox A4a)
- hoxb3a (homeobox B3a)
- hoxb4a (homeobox B4a)
- hoxc3a (homeobox C3a)
- hoxc4a (homeobox C4a)
- hoxd3a (homeobox D3a)
- kdm2bb (lysine demethylase 2B b)
- kras (KRas proto-oncogene, GTPase)
- leo1 (LEO1 component of Paf1/RNA polymerase II complex)
- mab21l2 (mab-21-like 2)
- macc1 (MET transcriptional regulator MACC1)
- mapre2 (microtubule-associated protein, RP/EB family, member 2)
- mecom (MDS1 and EVI1 complex locus)
- mmp14a (matrix metallopeptidase 14a (membrane-inserted))
- nolc1 (nucleolar and coiled-body phosphoprotein 1)
- ocrl (OCRL inositol polyphosphate-5-phosphatase)
- pdgfra (platelet-derived growth factor receptor, alpha polypeptide)
- pitx2 (paired-like homeodomain 2)
- pkdccb (protein kinase domain containing, cytoplasmic b)
- pls3 (plastin 3 (T isoform))
- plxna3 (plexin A3)
- prdm16 (PR domain containing 16)
- prdm1a (PR domain containing 1a, with ZNF domain)
- pthlha (parathyroid hormone-like hormone a)
- pthlhb (parathyroid hormone-like hormone b)
- rbck1 (RanBP-type and C3HC4-type zinc finger containing 1)
- rnf2 (ring finger protein 2)
- sema3d (sema domain, immunoglobulin domain (Ig), short basic domain, secreted, (semaphorin) 3D)
- sharpin (SHANK-associated RH domain interacting protein)
- shrprbck1r (sharpin and rbck1 related)
- smchd1 (structural maintenance of chromosomes flexible hinge domain containing 1)
- tfap2a (transcription factor AP-2 alpha)
- tp73 (tumor protein p73)
- tshz2 (teashirt zinc finger homeobox 2)
- vgll4l (vestigial like 4 like)
- wnt5b (wingless-type MMTV integration site family, member 5b)
- wnt9a (wingless-type MMTV integration site family, member 9A)
